Organism: Rattus norvegicus
Source: Gene Ontology annotations
Aspect: biological process
Evidence codes: ISO sequence orthology

Genes annotated directly (1):
- Sema6a (semaphorin 6A): involved in, ISO

GO term: negative regulation of cell adhesion involved in sprouting angiogenesis
Any process that stops, prevents or reduces the frequency, rate or extent of cell adhesion involved in sprouting angiogenesis.
Identifier: GO:0106089
Parent terms: is a negative regulation of cell adhesion; is a negative regulation of sprouting angiogenesis
Regulates: negatively regulates cell adhesion involved in sprouting angiogenesis
